Set: Betaine
Organism: Homo sapiens
Source: Harmonizome dataset CTD Gene-Chemical Interactions
Set type: chemical
Association: gene-chemical associations by manual literature curation
Measurement: association by literature curation
Link: http://ctdbase.org/detail.go?type=chem&acc=D001622

Genes (14):
- ALDH2 (aldehyde dehydrogenase 2 family member)
- APP (amyloid beta precursor protein)
- AXIN1 (axin 1)
- BHMT (betaine--homocysteine S-methyltransferase)
- CAT (catalase)
- CYP2E1 (cytochrome P450 family 2 subfamily E member 1)
- F8 (coagulation factor VIII)
- F9 (coagulation factor IX)
- GAL (galanin and GMAP prepropeptide)
- GUSB (glucuronidase beta)
- OGG1 (8-oxoguanine DNA glycosylase)
- PPARA (peroxisome proliferator activated receptor alpha)
- SLC22A5 (solute carrier family 22 member 5)
- SLC36A1 (solute carrier family 36 member 1)
